Organism: Rattus norvegicus
Source: miEAA, GO Annotations indirect mature

microRNAs (3):
- rno-miR-1-3p
- rno-miR-17-5p
- rno-miR-9a-3p

microRNA set: ADP binding (GO:0043531)
